Organism: Homo sapiens
Source: Harmonizome dataset CTD Gene-Chemical Interactions
Set type: chemical
Association: gene-chemical associations by manual literature curation
Measurement: association by literature curation

Genes (11):
- MYLK2 (myosin light chain kinase 2)
- CASP3 (caspase 3)
- ROCK2 (Rho associated coiled-coil containing protein kinase 2)
- TRPC7 (transient receptor potential cation channel subfamily C member 7)
- TRPC6 (transient receptor potential cation channel subfamily C member 6)
- CSF2 (colony stimulating factor 2)
- RPS6KB1 (ribosomal protein S6 kinase B1)
- RPS6KA5 (ribosomal protein S6 kinase A5)
- MYLK (myosin light chain kinase)
- ITGB1 (integrin subunit beta 1)
- FADD (Fas associated via death domain)

Gene set: ML 9
Link: http://ctdbase.org/detail.go?type=chem&acc=C056218
